# LEVETIRACETAM

Organism: Homo sapiens
Source: Harmonizome dataset DGIdb Drug Targets 2026
Set type: drug
Association: protein-drug associations by data aggregation and curation
Measurement: association by data aggregation

Genes (7):
- SV2A (synaptic vesicle glycoprotein 2A)
- ALDH5A1 (aldehyde dehydrogenase 5 family member A1)
- SCN1A (sodium voltage-gated channel alpha subunit 1)
- HLA-A (major histocompatibility complex, class I, A)
- CACNA1B (calcium voltage-gated channel subunit alpha1 B)
- CA1 (carbonic anhydrase 1)
- HTR3A (5-hydroxytryptamine receptor 3A)

Link: https://dgidb.org/results?searchType=drug&searchTerms=LEVETIRACETAM
